Organism: Xenopus tropicalis
Source: Alliance of Genome Resources disease annotations
Evidence codes: IEA electronic annotation

Associated genes (7):
- cyp1a1 (cytochrome P450 family 1 subfamily A member 1): implicated via orthology, IEA based on CYP1A1 (Hsa)
- LOC116406716 (transporter 2, ATP binding cassette subfamily B member): implicated via orthology, IEA based on TAP2 (Hsa)
- mhc1-uaa (major histocompatibility complex, class I, UA alpha chain): implicated via orthology, IEA based on HLA-B (Hsa)
- mhc1-uca (major histocompatibility complex, class 1, UC alpha chain): implicated via orthology, IEA based on HLA-B (Hsa)
- sod2 (superoxide dismutase 2): implicated via orthology, IEA based on SOD2 (Hsa)
- tap1 (transporter 1, ATP-binding cassette, sub-family B (MDR/TAP)): implicated via orthology, IEA based on TAP1 (Hsa)
- tap2 (transporter 2, ATP-binding cassette, sub-family B (MDR/TAP)): implicated via orthology, IEA based on TAP2 (Hsa)

Disease: reactive arthritis
An arthritis that is an autoimmune disease which develops due to an infection located elsewhere in the body.
Identifier: DOID:6196
Synonyms: Fiessinger Leroy Reiter syndrome; post-bacterial arthropathy; postdysenteric arthropathy; Post Infectious Arthritis; Postinfectious Arthritis; Reiter's Disease
Parent terms: is a autoimmune disease of musculoskeletal system; is a spondyloarthropathy; is a primary immunodeficiency disease; is a septic arthritis
